# Hematocrit

Organism: Homo sapiens
Source: Harmonizome dataset dbGAP Gene-Trait Associations
Set type: trait
Association: gene-trait associations curated from genetic association studies
Measurement: genetic association by data aggregation from genome-wide association and other genetic association studies

The volume of packed RED BLOOD CELLS in a blood specimen. The volume is measured by centrifugation in a tube with graduated markings, or with automated blood cell counters. It is an indicator of erythrocyte status in disease. For example, ANEMIA shows a low value; POLYCYTHEMIA, a high value. (Experimental Factor Ontology, EFO_0004348)

Genes (61):
DLGAP1, PRKCE, PRKAG2, HK1, TMPRSS6, TP53TG1, NALF1, TFR2, HFE, RFX8, PALLD, IL17A, PLCXD2, MEGF10, DMD, PPEF2, ALX4, CMTM8, MACROD2, PACRG, SNX29, SERGEF, EML6, NRG1, HPCAL1,
CFAP299, CAMK1D, DPP6, RAG1, PHTF2, GRIK4, PTPRD, SOX5, CSF3R, CELF5, CASP3, EPB41L2, CWC22, ACOXL, CACNA1C, NEDD1, EXT2, GPC6, NKAIN2, CAMKMT, ERG, IFTAP, CSMD1, FRAS1, MECOM,
GALNS, MCM10, WDR7, AGPAT4, LINC01446, MAP3K8, TAFA5, CHN2, BABAM2, PHACTR2, ESRRB
